zf-C2H2
Homo sapiens, Enrichr library Pfam Domains 2019

Set type: genes whose proteins contain a domain or belong to a family
Resource: https://pfam.xfam.org/

Genes (675):
ZNF781, ZNF219, ZNF24, ZNF529, ZSCAN30, ZNF691, ZKSCAN4, ZNF224, ZNF454, ZNF611, ZNF527, ZNF263, ZNF485, IKZF1, ZNF879, ZNF695, ZNF658, IKZF2, ZNF114, ZNF713, ZNF239, ZNF383, HIC1, ZNF7, KLF16,
ZNF530, ZNF146, ZNF286B, ZNF500, ZBTB20, PATZ1, ZNF708, ZNF582, ZNF83, GLIS3, ZNF826P, ZFAT, ZSCAN12, ZNF74, ZNF431, ZNF319, ZNF780B, ZBTB12, ZNF430, KLF15, ZNF510, ZNF790, ZNF641, ZNF714, SP4,
ZNF567, ZNF282, ZNF382, ZSCAN4, ZNF547, ZNF33A, ZKSCAN1, HIVEP1, ZNF397, ZNF700, ZSCAN2, ZNF92, ZNF840P, ZXDC, ZNF80, SP2, ZFY, ZNF576, ZBTB3, ZNF85, ZNF493, ZNF226, PRDM15, ZNF100, ZNF35,
ZNF250, ZNF362, ZNF445, ZNF483, HIVEP2, ZNF777, ZNF716, ZNF181, ZNF189, ZNF540, ZNF605, ZNF134, ZNF577, ZNF408, ZNF546, ZNF780A, ZNF534, ZNF785, PRDM2, ZNF30, ZNF283, ZNF512, ZFP90, ZNF726P1, ZBTB42,
ZNF727, PRDM10, ZNF648, KLF5, ZNF254, ZNF564, ZXDA, ZNF418, ZNF266, ZNF705D, ZNF554, ZNF214, ZNF813, ZNF25, ZNF33B, ZSCAN16, ZNF502, ZNF628, ZNF717, ZNF773, ZSCAN5C, ZNF771, ZNF823, ZNF3, ZNF627,
ZFP64, BNC2, ZNF211, ZNF865, GLIS2, ZNF860, ZNF316, ZNF331, ZNF56P, PRDM4, ZNF805, ZNF44, ZNF791, ZNF12, ZNF73P, EGR1, ZNF675, ZNF37A, ZNF300, ZNF69, GTF3A, ZBTB39, ZNF562, ZNF606, ZNF646,
ZFP92, ZNF324B, EGR3, ZNF177, ZNF148, ZNF486, PRDM16, ZNF14, ZNF229, ZNF404, E4F1, ZNF141, ZNF776, ZIM2, KLF18, ZNF107, ZKSCAN7, ZNF818P, ZFP91, ZNF684, ZNF833P, ZNF841, ZNF18, ZNF575, ZNF121,
ZNF649, ZNF845, ZSCAN22, ZSCAN32, ZKSCAN8, ZNF764, ZNF615, ZNF542P, ZNF473, ZNF853, ZNF343, ZNF296, ZNF19, ZNF683, ZNF137P, SP1, ZNF620, KLF17, ZNF184, ZNF394, ZNF8, ZNF233, ZNF782, ZNF586, ZNF829,
ZNF710, ZBTB45, ZNF726, ZNF583, ZNF320, ZNF592, ZNF888, ZNF492, ZBTB2, ZNF468, ZNF124, PRDM9, ZNF740, FIZ1, ZNF419, ZBTB34, ZNF786, ZNF626, ZNF587, ZNF287, PLAG1, ZFP30, ZNF607, ZFP37, ZSCAN5DP,
ZNF789, MYNN, ZNF799, VEZF1, ZNF709, ZNF99, ZNF723, SNAI1, RLF, ZSCAN20, ZNF548, ZNF594, ZNF182, ZNF79, ZSCAN23, ZNF543, ZNF324, INSM1, ZKSCAN2, ZNF354A, ZKSCAN3, ZNF154, SP3, ZNF792, ZFP28,
ZNF721, ZNF619, ZNF517, ZNF610, ZFP57, ZNF536, ZNF441, ZNF497, SALL2, ZNF674, ZNF775, ZNF57, ZNF180, ZNF521, SALL1, ZNF98, ZFP14, ZBTB11, ZNF669, ZNF701, ZIC2, ZNF222, ZNF234, ZNF692, ZNF597,
KLF9, ZFP82, ZNF629, SNAI2, ZNF772, ZNF355P, SCRT1, ZNF440, ZSCAN5A, ZNF444, ZNF136, ZNF225, ZNF267, ZBTB21, ZNF689, ZNF705A, ZNF354C, ZNF667, ZNF878, PRDM8, ZNF850, ZNF350, ZNF76, SALL3, ZNF613,
ZIC5, ZNF574, ZNF347, ZNF416, ZBTB40, KLF2, ZBTB24, ZNF302, ZNF284, OSR1, MAZ, BCL6, ZBTB38, ZNF337, ZNF41, ZKSCAN5, ZNF784, ZFPM1, ZNF195, KLF4, KLF11, ZNF71, ZNF585A, ZNF75CP, ZBTB37,
KLF10, ZNF846, ZNF736, ZNF836, ZNF560, SCRT2, ZNF84, ZNF17, ZNF766, ZNF732, ZNF317, PRDM5, ZNF112, ZNF341, ZNF774, ZIC3, ZNF276, ZNF514, ZNF264, ZNF573, KLF13, ZNF366, ZSCAN25, ZFP1, ZNF566,
ZNF557, ZNF135, ZNF621, ZNF664, ZNF525, ZNF442, ZSCAN31, ZNF678, ZBTB48, ZNF516, ZBTB41, ZNF479, ZNF679, ZNF696, ZNF652, ZNF165, ZNF729, ZNF208, ZNF285CP, ZNF205, ZNF595, SP7, ZNF844, GZF1, ZNF625,
MZF1, ZNF16, EGR4, ZNF446, ZNF728, ZBTB49, ZSCAN29, ZBTB32, ZNF484, ZFP41, ZNF808, ZNF672, ZFP3, ZNF506, ZNF513, ZBTB7A, ZNF22, ZNF230, ZBTB43, ZNF460, FEZF1, ZNF770, ZEB2, ZNF552, ZNF883,
ZNF236, MECOM, ZNF876P, SP5, ZNF217, ZNF816, ZNF891, GLI3, ZNF232, ZNF730, ZNF687, ZNF70, ZNF565, ZNF544, CTCFL, ZXDB, PRDM14, ZNF396, GFI1B, ZNF333, HIC2, ZFP62, ZNF407, EGR2, ZNF630,
ZNF688, ZSCAN9, ZNF10, ZNF680, ZNF160, KLF6, GLI2, ZNF705F, ZNF572, ZNF260, ZNF256, ZNF487, ZNF697, IKZF4, BCL11A, INSM2, ZNF417, ZNF48, ZNF90, ZNF658B, ZNF787, ZNF670, ZNF676, ZNF551, KLF12,
ZNF212, GFI1, ZNF765, ZNF763, ZNF660, ZNF561, ZNF140, ZNF677, ZBTB25, ZNF2, ZNF705EP, ZIC4, CTCF, PLAGL1, OVOL2, ZNF200, ZNF358, HINFP, ZNF555, ZNF480, OSR2, OVOL3, SP6, ZNF334, ZNF142,
ZNF501, ZNF569, ZNF681, ZNF814, ZNF367, ZFP69B, ZNF354B, ZNF443, ZNF251, ZNF579, SALL4, ZNF202, YY2, BCL6B, ZNF34, ZNF420, ZBTB47, ZBTB8A, ZNF655, ZNF711, ZNF77, ZNF223, GLI4, ZNF526, ZNF749,
ZNF737, ZSCAN21, ZNF519, ZNF556, ZNF568, ZNF398, ZNF587B, ZNF433, ZNF624, ZNF66, KLF14, ZBTB17, ZNF768, KLF8, ZNF589, ZFP42, ZNF550, PEG3, ZNF705B, ZNF467, ZNF570, ZNF449, ZNF26, ZBTB44, PRDM12,
ZNF724, ZNF132, ZNF584, ZNF322, ZNF831, ZNF800, ZBTB7B, KLF7, ZBTB7C, ZBTB18, ZNF524, ZNF653, ZNF28, GLI1, OVOL1, ZNF793, ZSCAN26, ZNF880, ZNF311, ZNF81, ZNF174, ZNF423, ZNF175, ZNF197, ZNF75D,
ZNF702P, ZNF43, ZNF133, ZNF580, ZNF329, ZBTB14, ZNF654, ZNF662, ZNF32, ZNF585B, ZNF507, ZNF75A, ZNF718, ZNF143, ZNF599, ZNF93, YY1, HIVEP3, ZNF875, ZNF281, ZNF596, ZNF286A, RREB1, ZNF436, REPIN1,
ZNF101, ZNF835, ZNF415, ZNF528, PRDM6, ZNF45, KLF3, ZNF705G, ZNF292, ZNF461, WT1, ZNF496, SP9, ZNF117, ZNF682, ZNF91, ZNF852, ZNF761, ZNF600, ZNF235, ZNF735, ZNF746, KLF1, ZNF432, ZNF425,
ZNF304, ZNF391, ZNF439, PRDM13, ZFHX4, ZNF614, ZNF275, ZNF471, ZNF827, ZNF215, GLIS1, ZNF345, ZIM3, PRDM1, ZNF429, ZNF23, ZNF558, ZIK1, SP8, ZNF285, ZNF563, ZFHX3, ZEB1, ZNF671, ZNF20,
ZNF469, ZNF571, ZNF559, BCL11B, ZNF384, ZBTB26, ZNF257, ZNF541, ZNF623, ZNF274, ZNF138, ZNF169, ZSCAN5B, ZNF699, ZNF470, ZFX, ZNF248, ZNF273, ZNF227, ZFP69, ZNF707, ZNF616, ZNF221, ZNF253, ZNF549,
MTF1, ZNF668, ZBTB16, ZNF155, ZNF491, SNAI3, ZNF157, IKZF3, ZNF778, ZNF410, ZNF837, ZSCAN10, ZNF581, FEZF2, ZBTB6, ZNF426, ZNF665, ZIC1, ZNF578, ZFP2, ZNF490, PLAGL2, ZNF213, RBAK, ZNF268
